Organism: Homo sapiens
Source: Harmonizome dataset HMDB Metabolites of Enzymes
Set type: metabolite
Association: protein-metabolite associations by manual literature curation
Measurement: association by literature curation

Genes (34):
CES1, LIPC, SLC27A1, MOGAT1, PNLIP, PNPLA4, PNLIPRP1, LIPA, PNLIPRP2, MOGAT3, LIPG, LPL, APOE, MOGAT2, CPT1B, APOB, PLB1, APOA1, CEL, CETP, CPT2, APOA5, CPT1A, APOA4, MGLL,
PNPLA3, DGAT2, APOC3, LIPE, MTTP, CD36, P4HB, LIPF, DGAT1

Gene list: TG(20:3(5Z,8Z,11Z)/20:3(5Z,8Z,11Z)/18:3(6Z,9Z,12Z))
Link: http://www.hmdb.ca/metabolites/HMDB51089
